Organism: Mus musculus
Source: Gene Ontology annotations
Aspect: molecular function
Evidence codes: IEA electronic annotation; ISO sequence orthology

Genes annotated directly (1):
- Hspa8 (heat shock protein family A (Hsp70) member 8): enables, ISO; IEA

GO term: clathrin-uncoating ATPase activity
Catalysis of the reaction: ATP + H2O = ADP + phosphate. Catalysis of the removal of clathrin from vesicle membranes, coupled to the hydrolysis of ATP.
Identifier: GO:1990833
Parent terms: is a ATP-dependent activity
